# Ras gtpases (RAS)

Organism: Drosophila melanogaster
Source: FlyBase gene groups

Members (15):
CG13375, CG14669, CG30158, CG42541, CG5160, CG8500, CG8519, CG8641, Rala, Rap1, Rap2l, Ras64B, Ras85D, Rheb, Ric

Identifier: FBgg0000324
Parent terms: subgroup of Ras gtpase superfamily (RAS-SF)
